negative regulation of epithelial cell proliferation
Danio rerio, Gene Ontology annotations

Any process that stops, prevents or reduces the rate or extent of epithelial cell proliferation.

Identifier: GO:0050680
Synonyms: down regulation of epithelial cell proliferation; down-regulation of epithelial cell proliferation; downregulation of epithelial cell proliferation
Parent terms: is a negative regulation of cell population proliferation; is a regulation of epithelial cell proliferation
Regulates: negatively regulates epithelial cell proliferation
Child terms with annotated genes: negative regulation of endothelial cell proliferation (3)
Aspect: biological process
Evidence codes: IMP mutant phenotype

Genes annotated directly (1):
- llgl2 (LLGL scribble cell polarity complex component 2): acts upstream of or within, IMP PMID:19911055

Further genes annotated to more specific terms (3):
- thbs1b (thrombospondin 1b)
- cav1 (caveolin 1)
- cnmd (chondromodulin)
